Organism: Homo sapiens
Source: ChIP-Atlas target genes
Method: ChIP-seq peaks within 5 kb of the transcription start site, averaged over public experiments; at most 1,000 genes are listed

Genes ranked by mean peak score (73):
DMBX1, MAMDC2, CRYBB2, MTRNR2L1, TTYH1, LRP2, TINAGL1, RAPH1, KRTAP9-6, C13orf42, PHYH, LRRC56, HRAS, MTRNR2L2, MSH3, DHFR, USP39, C2orf68, STOML1, PML, MTRNR2L10, MTRNR2L8, ITGB1, POLN, MTRNR2L6,
HAUS3, PAXBP1, LOC105370980, BAIAP2L2, DUX4, ZMYM3, SLC39A14, SURF4, COL6A1, CRLF2, SPAAR, ILF2, PDGFB, TCF4, MTRNR2L9, GTPBP6, SCGB1C2, MEIS3, SIRPB1, CPLX1, LRCOL1, NR5A1, HIF3A, NGB, SLC35F3,
TNRC6A, SERPINA7, EPN1, ERCC2, RAPGEF2, SLITRK3, NPNT, FGF13, TNNI2, KNL1, RPLP1, TAF7L, OSGIN1, COL23A1, TLR6, COQ8A, STX6, LUC7L2, FMC1-LUC7L2, FMC1, OPRL1, LKAAEAR1, MDGA1

Factor: UBE2I (ubiquitin conjugating enzyme E2 I)
